microRNA family: miR-1298-5p (seed UCAUUCG)
Species: Homo sapiens
Database: TargetScanHuman 8.0
Description: Members: hsa-miR-1298-5p UUCAUUCGGCUGUCCAGAUGUA
Method: default predictions from seed matches in 3' UTRs; a lower score predicts stronger repression

Score from -0.4 to -0.2 (13):
NCAM1 CHSY3 COXFA4 NACC1 LRRTM3 YPEL4 SPSB4 BMP7 SMYD1 MEP1A GNG2 HMGN3 SOST

Score weaker than -0.2, or not scored (157):
ABHD10, ABI2, ANKRD12, ANKRD13C, APC, APPBP2, ARMH4, ARPP19, ATG2B, ATP2B2, B3GALT1, B4GALNT4, BBC3, BEND6, BMP2, BMPR2, BTF3L4, BTRC, CACNA1I, CBX6, CC2D1B, CCNT2, CDC20B, CDC73, CEP128,
CEP15, CERS6, CFL2, CHD1, CHIC1, CNNM2, CNTNAP2, COX17, CPE, CTDSPL2, CYBB, CYP51A1, DMRTB1, DNAAF9, DROSHA, DSC3, E2F1, EDEM3, EGF, EIF4E3, EXOSC3, FAM131B, FAM184B, FBXO3, FBXO42,
FOXD3, FRK, FXR1, G3BP1, GABRB3, GCFC2, GDE1, GEMIN6, GLRX2, GSR, HS6ST1, IGDCC3, INHBB, IPMK, IRS1, ITGA1, KAZN, KIAA0319L, KIAA1549L, KLF12, KMT5B, KPNA4, LIN28A, LINC03040, LPP,
LRRFIP2, MAP2K6, MED29, METTL8, MID2, MIEF1, MITF, MLEC, MR1, MRPS23, MRS2, MSH2, MSX2, MTDH, NAA35, NCS1, NECTIN3, NR2C2, ONECUT2, OSBPL6, OTP, OTUD7B, PCDH11Y, PDE4D, PDK3,
PIK3CB, PLCZ1, PLPP3, PPP2CA, PPP2R2C, PRDM4, RAB39B, RAD9B, RAP1A, RC3H1, RGS7BP, RNF19B, RNF20, RTL10, RXRA, SAMD12, SELENOI, SEMA3A, SERPINF2, SETD7, SF3A1, SLC24A4, SLC30A5, SMCO1, SMNDC1,
SNAP25, SNRNP27, SOX21, SPTBN1, SRGAP3, SSR3, STAM, SUGT1, TAF1D, TAOK1, TBX15, TGFA, TIMM8A, TM9SF3, TPRG1, TRMT1L, TRPV3, UBE2N, USP47, VCAN, VGLL3, VMP1, VTA1, ZBED3, ZBTB10,
ZCCHC14, ZFHX2, ZFP37, ZNF516, ZNF654, ZNF704, ZNF804B
